Signature: Immune_Kong10_109genes_ImmPort_CentrocytevsNaive
Species: Homo sapiens
Database: GeneSigDB
Description: ImmPort genelist of B Cell Development: Centrocyte vs. Naive 11/29/2010  Clustering: The absolute expression value of significant genes was evenly divided into three sections  then genes in each section were further categorized into up and down regulated clusters. This resulted in total of 6 clusters. Cluster 1 = high expression  up-regulated Cluster 2 = high expression  down-regulated Cluster 3 = medium expression  up-regulated Cluster 4 = medium expression  down-regulated Cluster 5 = low expression  up-regulated Cluster 6 = low expression  down-regulated
Tissue: Immune
Study organism: Human
Platform: N/A
Source paper: PMID 20460173, ImmPortCentrocytevsNaive1

Genes (81):
- PDE8B (phosphodiesterase 8B)
- BCAP29 (B cell receptor associated protein 29)
- SMC4 (structural maintenance of chromosomes 4)
- ABCB4 (ATP binding cassette subfamily B member 4)
- GSTP1 (glutathione S-transferase pi 1)
- IL2RG (interleukin 2 receptor subunit gamma)
- ADGRE5 (adhesion G protein-coupled receptor E5)
- MME (membrane metalloendopeptidase)
- ACADM (acyl-CoA dehydrogenase medium chain)
- CHD3 (chromodomain helicase DNA binding protein 3)
- NCK2 (NCK adaptor protein 2)
- CD200 (CD200 molecule)
- GPX1 (glutathione peroxidase 1)
- TGFBR2 (transforming growth factor beta receptor 2)
- ZWINT (ZW10 interacting kinetochore protein)
- MTCP1 (mature T cell proliferation 1)
- GRK6 (G protein-coupled receptor kinase 6)
- PMS2 (PMS1 homolog 2, mismatch repair system component)
- HMGXB4 (HMG-box containing 4)
- ATP5F1A (ATP synthase F1 subunit alpha)
- SMAD1 (SMAD family member 1)
- ICAM2 (intercellular adhesion molecule 2)
- VDR (vitamin D receptor)
- MSH6 (mutS homolog 6)
- BUB3 (BUB3 mitotic checkpoint protein)
- CDKN1A (cyclin dependent kinase inhibitor 1A)
- DCTD (dCMP deaminase)
- HNRNPD (heterogeneous nuclear ribonucleoprotein D)
- PPP1CA (protein phosphatase 1 catalytic subunit alpha)
- IL10RB (interleukin 10 receptor subunit beta)
- USP1 (ubiquitin specific peptidase 1)
- DHFR (dihydrofolate reductase)
- DDB2 (damage specific DNA binding protein 2)
- ATP5MF (ATP synthase membrane subunit f)
- ENG (endoglin)
- PEX5 (peroxisomal biogenesis factor 5)
- PLEC (plectin)
- MSH2 (mutS homolog 2)
- CKAP5 (cytoskeleton associated protein 5)
- MLH1 (mutL homolog 1)
- PRIM1 (DNA primase subunit 1)
- CYB5R3 (cytochrome b5 reductase 3)
- DCK (deoxycytidine kinase)
- IL15 (interleukin 15)
- BRCA2 (BRCA2 DNA repair associated)
- CLSTN1 (calsyntenin 1)
- RGS10 (regulator of G protein signaling 10)
- ITGB7 (integrin subunit beta 7)
- FCGR2B (Fc gamma receptor IIb)
- CAPN3 (calpain 3)
- ATP5PF (ATP synthase peripheral stalk subunit F6)
- BCL7A (BAF chromatin remodeling complex subunit BCL7A)
- TAGLN (transgelin)
- ALDOA (aldolase, fructose-bisphosphate A)
- ABCB1 (ATP binding cassette subfamily B member 1)
- APP (amyloid beta precursor protein)
- IRAK1 (interleukin 1 receptor associated kinase 1)
- BARD1 (BRCA1 associated RING domain 1)
- RYK (receptor like tyrosine kinase)
- ETFA (electron transfer flavoprotein subunit alpha)
- PTS (6-pyruvoyltetrahydropterin synthase)
- LIG1 (DNA ligase 1)
- PARVB (parvin beta)
- MAN2B1 (mannosidase alpha class 2B member 1)
- FANCA (FA complementation group A)
- DMD (dystrophin)
- CD59 (CD59 molecule (CD59 blood group))
- DSTN (destrin, actin depolymerizing factor)
- MAGED1 (MAGE family member D1)
- LTBP1 (latent transforming growth factor beta binding protein 1)
- ADA (adenosine deaminase)
- KRT18 (keratin 18)
- HTR3A (5-hydroxytryptamine receptor 3A)
- TCP1 (t-complex 1)
- TCEAL1 (transcription elongation factor A like 1)
- BLMH (bleomycin hydrolase)
- TSC1 (TSC complex subunit 1)
- DUT (deoxyuridine triphosphatase)
- F13A1 (coagulation factor XIII A chain)
- IL6 (interleukin 6)
- U2AF1 (U2 small nuclear RNA auxiliary factor 1)
